# catalytic complex (GO:1902494)

Organism: Mus musculus
Source: miEAA, GO Annotations indirect mature

microRNAs (46):
mmu-miR-105, mmu-miR-124-3p, mmu-miR-1264-3p, mmu-miR-129-5p, mmu-miR-143-3p, mmu-miR-143-5p, mmu-miR-149-5p, mmu-miR-17-5p, mmu-miR-181a-5p, mmu-miR-1894-5p, mmu-miR-1896, mmu-miR-1938, mmu-miR-1a-3p, mmu-miR-207, mmu-miR-223-3p, mmu-miR-291a-3p, mmu-miR-294-3p, mmu-miR-295-3p, mmu-miR-29a-3p, mmu-miR-29b-3p, mmu-miR-302a-3p, mmu-miR-302b-3p, mmu-miR-302d-3p, mmu-miR-3074-1-3p, mmu-miR-3110-5p,
mmu-miR-329-3p, mmu-miR-343, mmu-miR-344d-3p, mmu-miR-344e-3p, mmu-miR-3470a, mmu-miR-361-5p, mmu-miR-362-3p, mmu-miR-370-3p, mmu-miR-410-3p, mmu-miR-466i-3p, mmu-miR-467b-5p, mmu-miR-495-3p, mmu-miR-511-5p, mmu-miR-5125, mmu-miR-532-5p, mmu-miR-541-5p, mmu-miR-546, mmu-miR-694, mmu-miR-712-5p, mmu-miR-759, mmu-miR-7b-5p
